CREB3 (cAMP responsive element binding protein 3)
Homo sapiens, DoRothEA

Confidence scale: A (highest, curated) to E (lowest, predicted from motifs or co-expression)

Confidence C, positive mode of regulation (25):
- STON2 (stonin 2)
- DNAJB12 (DnaJ heat shock protein family (Hsp40) member B12)
- PCBP1 (poly(rC) binding protein 1)
- MAD2L1BP (MAD2L1 binding protein)
- GALNT2 (polypeptide N-acetylgalactosaminyltransferase 2)
- PCNA (proliferating cell nuclear antigen)
- BHLHE40 (basic helix-loop-helix family member e40)
- DTNBP1 (dystrobrevin binding protein 1)
- SRGN (serglycin)
- CAP1 (cyclase associated actin cytoskeleton regulatory protein 1)
- ST3GAL2 (ST3 beta-galactoside alpha-2,3-sialyltransferase 2)
- HM13 (histocompatibility minor 13)
- PTTG1IP (PTTG1 interacting protein)
- SUB1 (SUB1 regulator of transcription)
- RUNX1 (RUNX family transcription factor 1)
- CHCHD6 (coiled-coil-helix-coiled-coil-helix domain containing 6)
- ESYT2 (extended synaptotagmin 2)
- ANO10 (anoctamin 10)
- UTP11 (UTP11 small subunit processome component)
- STAT3 (signal transducer and activator of transcription 3)
- MTHFR (methylenetetrahydrofolate reductase)
- PRPF31 (pre-mRNA processing factor 31)
- LAMTOR5 (late endosomal/lysosomal adaptor, MAPK and MTOR activator 5)
- FAAP20 (FA core complex associated protein 20)
- NEBL (nebulette)
